lethal congenital contracture syndrome 12
Homo sapiens, Alliance of Genome Resources disease annotations

A lethal congenital contracture syndrome characterized by onset in utero that results in death in utero or during the perinatal period unless there is significant medical intervention, including mechanical ventilation and parenteral/ tube-feeding; however these patients also die in infancy or in the first years of life that has material basis in homozygous mutation in the dystonin gene on chromosome 6p12.

Identifier: DOID:0061268
Parent terms: is a lethal congenital contracture syndrome
Evidence codes: IAGP association of genotype and phenotype

Associated genes (1):
- DST (dystonin): implicated, IAGP
